Cytochrome P450 family 27 (CYP27)
Homo sapiens, HGNC gene groups

Identifier: HGNC group 1014
Parent terms: subgroup of Cytochrome P450s (CYP)

Members (3):
- CYP27A1 (cytochrome P450 family 27 subfamily A member 1)
- CYP27B1 (cytochrome P450 family 27 subfamily B member 1)
- CYP27C1 (cytochrome P450 family 27 subfamily C member 1)
